Organism: Oryza sativa
Source: Plant Cell Marker DataBase
Tissue: flower

Markers, bulk rna-seq evidence (112):
- LOC112938283 (uncharacterized LOC112938283)
- LOC134413643 (uncharacterized LOC134413643)
- LOC4324193 (uncharacterized LOC4324193)
- LOC4324337 (uncharacterized LOC4324337)
- LOC4324532 (NAC domain-containing protein 26)
- LOC4324641 (endoglucanase 1-like)
- LOC4324732 (uncharacterized LOC4324732)
- LOC4324888 (MADS-box transcription factor 21-like)
- LOC4325420 (F-box protein At5g49610)
- LOC4325423 (alcohol acyltransferase 9)
- LOC4325724 (uncharacterized LOC4325724)
- LOC4325957 (uncharacterized LOC4325957)
- LOC4326189 (glutathione S-transferase T3)
- LOC4326289 (uncharacterized LOC4326289)
- LOC4326295 (NAC domain-containing protein 20-like)
- LOC4326901 (magnesium-protoporphyrin IX monomethyl ester [oxidative] cyclase, chloroplastic)
- LOC4327203 (glucan endo-1,3-beta-glucosidase 13)
- LOC4327547 (cyclin-B1-1-like)
- LOC4328326 (ribulose bisphosphate carboxylase small subunit, chloroplastic)
- LOC4328443 (MADS-box transcription factor 29-like)
- LOC4328536 (desmethyl-deoxy-podophyllotoxin synthase)
- LOC4328656 (adenine nucleotide transporter BT1, chloroplastic/amyloplastic/mitochondrial): PMID 21226959, 32289640
- LOC4328796 (auxin-responsive protein IAA7-like)
- LOC4328851 (glutelin type-B 5-like)
- LOC4328876 (glutelin type-B 2-like)
- LOC4328880 (uncharacterized LOC4328880)
- LOC4328923 (basic blue protein)
- LOC4329079 (cell differentiation protein rcd1)
- LOC4329379 (uncharacterized LOC4329379)
- LOC4330053 (F-box protein At5g07610)
- LOC4330426 (DNA topoisomerase 2)
- LOC4330625 (protein CURVATURE THYLAKOID 1A, chloroplastic)
- LOC4331137 (GDSL esterase/lipase At5g33370)
- LOC4331569 (noroxomaritidine synthase)
- LOC4332021 (cysteine proteinase inhibitor 6-like)
- LOC4332251 (geraniol 8-hydroxylase)
- LOC4332433 (probable histone H2A.5)
- LOC4332927 (uncharacterized LOC4332927): PMID 21226959, 26398804
- LOC4333088 (transcription factor MYB1)
- LOC4333175 (subtilisin-like protease)
- LOC4333359 (chlorophyll a-b binding protein, chloroplastic-like)
- LOC4333584 (protein YABBY 2-like)
- LOC4333605 (plant cysteine oxidase 3)
- LOC4334066 (two-component response regulator ORR41-like)
- LOC4335155 (protein neprosin)
- LOC4335632 (uncharacterized LOC4335632)
- LOC4335837 (uncharacterized LOC4335837)
- LOC4335859 (transcription factor bHLH95)
- LOC4336040 (uncharacterized LOC4336040)
- LOC4336801 (putative invertase inhibitor)
- LOC4338820 (GDSL esterase/lipase At1g71691)
- LOC4339174 (leucine-rich repeat protein 1)
- LOC4339687 (protein SLENDER RICE1-LIKE 2-like)
- LOC4339918 (uncharacterized LOC4339918)
- LOC4340259 (36.4 kDa proline-rich protein)
- LOC4340772 (nuclear transcription factor Y subunit B-10-like): PMID 21226959, 29514259
- LOC4340844 (probable carboxylesterase 18)
- LOC4341274 (protodermal factor 1)
- LOC4341888 (ras-related protein RHN1)
- LOC4343583 (chlorophyll a-b binding protein CP29.1, chloroplastic)
- LOC4343604 (chlorophyll a-b binding protein of LHCII type III, chloroplastic)
- LOC4343713 (subtilisin-like protease SBT1.8)
- LOC4344226 (zinc finger CCCH domain-containing protein 37-like): PMID 21226959, 24282069
- LOC4345758 (two-component response regulator ORR33-like)
- LOC4348073 (uncharacterized LOC4348073)
- LOC4348238 (DNA polymerase epsilon subunit C)
- LOC4348277 (protein PYRICULARIA ORYZAE RESISTANCE 21)
- LOC4348751 (AT-rich interactive domain-containing protein 2)
- LOC4349136 (uncharacterized LOC4349136)
- LOC4349897 (fructose-bisphosphate aldolase, chloroplastic-like)
- LOC4350100 (putative auxin-responsive protein IAA29)
- LOC4350176 (chlorophyll a-b binding protein CP26, chloroplastic)
- LOC4350180 (21.9 kDa heat shock protein-like)
- LOC4350286 (protein neprosin)
- LOC4350431 (uncharacterized LOC4350431)
- LOC4350574 (NAC domain-containing protein 58-like)
- LOC4350841 (uncharacterized protein At5g01610)
- LOC4351538 (putative germin-like protein 12-3)
- LOC4351694 (photosystem I reaction center subunit N, chloroplastic)
- LOC4351753 (MADS-box transcription factor 13-like): PMID 21226959, 33035313
- LOC4352103 (subtilisin-like protease 4)
- LOC4352129 (uncharacterized LOC4352129)
- LOC4352185 (TPD1 protein homolog 1)
- LOC9266387 (beta-galactosidase 14-like)
- LOC9266935 (NAC domain-containing protein 58-like)
- LOC9267378 (putative F-box protein At5g38390)
- LOC9268305 (WAT1-related protein At5g64700)
- LOC9268631 (uncharacterized LOC9268631)
- LOC9268811 (probable alpha,alpha-trehalose-phosphate synthase [UDP-forming] 8)
- LOC9268978 (protein NSP-INTERACTING KINASE 3)
- LOC9269598 (glutelin type-B 5-like)
- LOC9270332 (serine carboxypeptidase 1)
- LOC9270412 (uncharacterized LOC9270412): PMID 21226959, 32621654
- LOC9271298 (uncharacterized LOC9271298)
- LOC9272438 (uncharacterized LOC9272438)
- LOC9272683 (homeobox-leucine zipper protein ROC2-like)
- Os01g0800000
- Os02g0616600
- Os03g0164300
- Os04g0203100
- Os05g0110200
- Os06g0517300
- Os06g0517700
- Os09g0244600
- Os11g0185100
- Os11g0644900
- Os12g0243100
- OsEnS-108
- OsEnS-26
- OsEnS-27
- PEG1
- R40G2

Markers, experimental evidence (25):
- LOC4336991 (protein argonaute 2-like): PMID 30902896, 32409321
- LOC9271694 (polycomb group protein FIE1-like): PMID 31086492
- LOC4340018 (granule-bound starch synthase 1, chloroplastic/amyloplastic-like): PMID 30715580
- LOC4329864 (glycosyl hydrolase 5 family protein): PMID 31073866
- LOC4333948 (SCARECROW-LIKE protein 7-like): PMID 31146805
- LOC4326495 (uncharacterized LOC4326495): PMID 30824000
- LOC4346133 (squamosa promoter-binding-like protein 16): PMID 30824000
- LOC_Os01g39850: PMID 29514259
- LOC4341107 (protein MOTHER of FT and TFL1 homolog 1-like): PMID 30124949
- LOC4328903 (dof zinc finger protein 3-like): PMID 24046061
- LOC4351695 (probable indole-3-pyruvate monooxygenase YUCCA11): PMID 31906181
- LOC_Os11g08200: PMID 15659452
- LOC4343840 (cytochrome P450 78A5): PMID 23621326
- CPK7 (calcium-dependent protein kinase 7-like): PMID 31086492
- LOC4326594 (glucose-1-phosphate adenylyltransferase large subunit 2, cytosolic-like): PMID 24747952, 27297991
- LOC4330587 (nuclear transcription factor Y subunit B-1-like): PMID 25178525, 27803124, 29514259
- LOC_Os10g11580: PMID 29514259
- Os07g0592000: PMID 31300138
- LOC_Os01g24460: PMID 29514259, 30824000
- LOC9266285 (protein SELF-PRUNING): PMID 33450933
- LOC_Os01g01290: PMID 29514259
- LOC4349962 (aspartic proteinase Asp1-like): PMID 22136599
- LOC_Os05g23910: PMID 29514259
- LOC_Os07g08420: PMID 23846875
- LOC4349798 (CEN-like protein 2): PMID 33450933

Cell type: plant ovary, flower
Plant Ontology: PO:0009072
